Compound: dihydroergocornine
Species: Homo sapiens
Database: Probes & Drugs

Targets (31):
- ADRA1A (adrenoceptor alpha 1A): cellular pActivity 6.16
- ADRA1B (adrenoceptor alpha 1B): agonist, antagonist
- ADRA1D (adrenoceptor alpha 1D): agonist, antagonist
- ADRA2A (adrenoceptor alpha 2A): cellular pActivity 6.92
- ADRA2B (adrenoceptor alpha 2B): biochemical pActivity 7.75
- ADRA2C (adrenoceptor alpha 2C): biochemical pActivity 7.77
- ADRB1 (adrenoceptor beta 1): agonist, antagonist
- ADRB2 (adrenoceptor beta 2): agonist, antagonist
- ADRB3 (adrenoceptor beta 3): agonist, antagonist
- DRD1 (dopamine receptor D1): cellular pActivity 7.89
- DRD2 (dopamine receptor D2): biochemical pActivity 7.28
- DRD3 (dopamine receptor D3): biochemical pActivity 6.47
- HRH1 (histamine receptor H1): cellular pActivity 4.6
- HRH2 (histamine receptor H2): cellular pActivity 5.52
- HTR1A (5-hydroxytryptamine receptor 1A): cellular pActivity 6.57
- HTR1B (5-hydroxytryptamine receptor 1B): agonist, antagonist
- HTR1D (5-hydroxytryptamine receptor 1D): agonist, antagonist
- HTR1E (5-hydroxytryptamine receptor 1E): agonist, antagonist
- HTR1F (5-hydroxytryptamine receptor 1F): agonist, antagonist
- HTR2A (5-hydroxytryptamine receptor 2A): cellular pActivity 6.17
- HTR2B (5-hydroxytryptamine receptor 2B): cellular pActivity 5.09
- HTR2C (5-hydroxytryptamine receptor 2C): biochemical pActivity 5.28
- HTR3A (5-hydroxytryptamine receptor 3A): agonist, antagonist
- HTR3B (5-hydroxytryptamine receptor 3B): agonist, antagonist
- HTR3C (5-hydroxytryptamine receptor 3C): agonist, antagonist
- HTR3D (5-hydroxytryptamine receptor 3D): agonist, antagonist
- HTR3E (5-hydroxytryptamine receptor 3E): agonist, antagonist
- HTR4 (5-hydroxytryptamine receptor 4): agonist, antagonist
- HTR6 (5-hydroxytryptamine receptor 6): agonist, antagonist
- HTR7 (5-hydroxytryptamine receptor 7): agonist, antagonist
- PDE3A (phosphodiesterase 3A): biochemical pActivity 4.6
